# negative regulation of non-canonical Wnt signaling pathway

Organism: Gallus gallus
Source: Gene Ontology annotations
Aspect: biological process
Evidence codes: IBA biological aspect of ancestor; IEA electronic annotation

Any process that stops, prevents, or reduces the frequency, rate or extent of non-canonical Wnt signaling pathway.

Genes annotated directly (4):
- RNF213 (ring finger protein 213): involved in, IBA
- SFRP4 (secreted frizzled related protein 4): involved in, IEA
- SFRP5 (secreted frizzled related protein 5): involved in, IEA
- ZNRF3 (zinc and ring finger 3): involved in, IEA

Identifier: GO:2000051
Synonyms: negative regulation of beta-catenin-independent Wnt receptor signaling pathway; negative regulation of non-canonical Wnt receptor signaling pathway; negative regulation of non-canonical Wnt receptor signalling pathway; negative regulation of non-canonical Wnt-activated signaling pathway
Parent terms: is a negative regulation of Wnt signaling pathway; is a regulation of non-canonical Wnt signaling pathway
Regulates: negatively regulates non-canonical Wnt signaling pathway
